# mu-type opioid receptor binding

Organism: Rattus norvegicus
Source: Gene Ontology annotations
Aspect: molecular function
Evidence codes: IBA biological aspect of ancestor; IDA direct assay; IPI physical interaction; ISO sequence orthology

Binding to a mu-type opioid receptor.

Genes annotated directly (4):
- Gnao1 (G protein subunit alpha o1): enables, IPI with Oprm1 PMID:18384820; IBA
- Gnas (GNAS complex locus): enables, IDA PMID:16967511; IPI with Oprm1 PMID:19682558
- Sigmar1 (sigma non-opioid intracellular receptor 1): enables, ISO
- Wls (Wnt ligand secretion mediator): enables, IPI with Oprm1 PMID:20214800

Identifier: GO:0031852
Parent terms: is a opioid receptor binding
